# PMC9632288-Table1.DOCX-0-Up-regulated Genes

Organism: Homo sapiens
Source: Enrichr library Rummagene signatures
Set type: gene sets mined from supplementary tables of open-access papers
Resource: https://rummagene.com/

Labelled up (393):
NETO2 S100A9 IDO1 GRM8 SOX11 LDHA ELF3 EREG DEPDC1B BRCA1 SLC7A2 TFPI2 CA12 CCL3L1 C3 STRBP TSPAN13 SERPINC1 ADAMTS4 CXCL1 KIF20A CXCL6 ATAD2 CD38 GDAP1L1
LTB PLK4 TNFRSF8 CSF2 DTL PERP IL1A RHO LIF IFI44L NCAM1 COL8A1 NOD2 SEMA6A DNER PMEL E2F3 ASCL2 PAK6 ASB1 UGT1A6 HELLS MMP13 RLN2 CXCL11
FXYD6P3 ATP1A2 SOX10 IL19 RAD51AP1 LTBP1 CCL4L1 TOP2A PAX8 IL17B KIF1A KCNS3 CXCL3 DACT1 UGT1A8 F12 CD37 IL12A CD209 ASGR1 GPR27 SUCO GDNF CCL23 AMIGO2
TNFRSF1B BMPER CCL19 CXCL2 AREG NLGN4Y CCL2 BRCA2 FAM184A SAA1 UGT1A9 CLGN CHST6 PTAFR GINS2 IL18 TP63 CCL3L3 KLK1 EPCAM NTF3 RAD51 YPEL1 SMPDL3B HBEGF
UBASH3B PLCB4 AVPR2 CHD7 CDC6 CFLAR EBI3 PRODH EHF CENPU FABP4 TNFAIP6 EPB41L4B CDH2 VSIG4 NR4A2 SPDL1 NFKB1 PCDH19 S100A8 IL12B NRG1 MASP2 BUB1 SLC22A3
CCL11 PMEPA1 VCAM1 ITGB3 IGFBP7 GPR19 TMEM132A SOX4 PPBP CSF1R VAV3 GIMAP8 CCDC181 EME1 MAT1A GABRB3 BTG1 BUB1B-PAK6 RETN MKI67 CLIC6 LY96 COL3A1 FTH1 NPPC
SALL4 LRRN3 MMP3 TGFB2 JPH3 NRP2 E2F1 ALPK3 PURG CCL8 GDF6 PRKDC ADRA2A SCT MCM5 CXCL10 MMP7 TNFAIP8 CCL20 SOD2 CDK2 CCL13 CELSR2 PDE3B EXO1
IL23A NEFL RAMP3 CYP2F1 COL9A1 KYNU SERPINE1 NFKBIA AKR1B1 BLM SGO1 CD163 TFR2 VRTN STEAP1B BATF3 SLC16A3 VEGFC IL21 CHST5 ABL1 SOX9 CXCL9 PDE4D RPS6KA1
IL4 MMP1 PCYT1B LPAR4 CHAD GCH1 ACTA1 CNTN2 GALNT3 RASD1 RAP1GAP2 ARHGAP25 GPAM CLDN11 PFN3 MAGEL2 PTPRE ERCC6L MYOD1 INHBA ZIK1 COL10A1 FST RASL12 CDC25C
ALOX15 SLC35F1 PCDHB12 CDH15 TPH1 PDLIM7 SERPINB2 IL1B ADIPOQ TDO2 IL24 CCNA2 TNFRSF12A MPL IL13 RLN1 BUB1B CXCL13 SLC35F2 PTGS2 MXRA7 PGF RUNX2 SLC7A1 CHP2
MMP10 LOXL2 IGFBP1 ICAM1 ITGA1 OIP5 HMMR STOX2 ONECUT2 ETS1 MYOCD FOXA3 THBS1 CDC20 BACE2 HTR1D GLDC IL6 SOX3 AUNIP ESPL1 ESRP1 FANCD2 IGF2BP1 FZD3
LRRC15 CA9 NAP1L2 BID ANLN CANX MMP9 C1QTNF1 STC1 IL17A TMSB15A NLGN4X ITGA2 CCL26 RASL11B CCL4 IL17C UGT1A10 GPR160 KCNE5 PLG PLK1 PFN1 LMNB1 DRD4
SDC4 SPC25 TIMP1 CSF3 TLR2 PARM1 ANPEP WNT5A CACNA1H PMAIP1 NRXN3 CENPE DLGAP5 VEGFA ANGPT1 PCDHB11 KLRB1 ANKRD1 CXCR4 CCL7 GDF9 GALNT17 TACC3 TNF OSM
ZNF711 GPRC5B PFKFB3 MCAM CCL5 PBK CCL15 GFPT2 PDPN CXCL5 HEYL SELE WWC1 ADGRB1 IL1RN RASGRP1 CYP2F2P ELN LRIG1 IL17F CCL18 FXYD6 PRL GNG11 CDC25A
PCSK1 TRIM36 HTR7 SAA2 NFE2L3 CXCR3 SELP CCR6 MMP12 ETS2 FANCA MYB IL11 CLDN3 INAVA NKAIN1 HK2 WNK3 LMO2 CCL3 PIMREG PTBP2 STEAP1 CCNB1 LAT2
SLC7A7 CCL4L2 GABRB1 PENK PIM2 EPHB2 ARHGEF16 CD79A UBD NAMPT TBX3 IL36G LYVE1 UGT1A7 SPINK5 NEFM FGF2 SLC2A1

Study: PMC9632288
